Organism: Homo sapiens
Source: LncTarD

Negatively regulated targets (1):
- SNAI1 (snail family transcriptional repressor 1): Pre-eclampsia, cell invasion(+); PMID 31685789

Regulator (lncRNA or gene): VIM-AS2 (VIM antisense RNA 2)
